# regulation of cartilage development

Organism: Sus scrofa
Source: Gene Ontology annotations
Aspect: biological process
Evidence codes: ISS sequence or structural similarity

Any process that modulates the rate, frequency, or extent of cartilage development, the process whose specific outcome is the progression of the cartilage over time, from its formation to the mature structure. Cartilage is a connective tissue dominated by extracellular matrix containing collagen type II and large amounts of proteoglycan, particularly chondroitin sulfate.

Genes annotated directly (1):
- SOX9 (SRY-box transcription factor 9): involved in, ISS

Further genes annotated to more specific terms (26):
ADAMTS12, ADAMTS7, BMP10, CCN4, CHADL, EFEMP1, GDF2, GDF5, GDF6, GREM1, LOXL2, MDK, NKX3-2, PKDCC, PTPN11, RFLNA, RFLNB, SCIN, SIX2, SMAD7, SNAI2, SOX5, SOX6, TGFBR1, ZBTB16,
ZNF219

Identifier: GO:0061035
Parent terms: is a regulation of multicellular organismal development
Regulates: regulates cartilage development
Child terms with annotated genes: regulation of chondrocyte differentiation (25); positive regulation of cartilage development (13); negative regulation of cartilage development (14)
